Organism: Mus musculus
Source: Rat Genome Database disease ontology annotations
Evidence codes: IAGP association of genotype and phenotype; ISO sequence orthology

Genes annotated directly (10):
- Ank2 (ankyrin 2, brain): ISO from ClinVar PMID:16253912
- Calm1 (calmodulin 1): ISO from ClinVar PMID:23040497
- Casq2 (calsequestrin 2): ISO from ClinVar PMID:11401939; ISO from ClinVar PMID:12034872
- Dsp (desmoplakin): ISO from ClinVar PMID:28492532
- Lmna (lamin A): ISO from ClinVar PMID:12376891
- Ryr2 (ryanodine receptor 2, cardiac): IAGP from MouseDO; ISO from OMIM; ISO from ClinVar PMID:11078270; 7 more
- Scn5a (sodium channel, voltage-gated, type V, alpha): ISO from ClinVar PMID:15840476
- Tpm1 (tropomyosin 1, alpha): ISO from ClinVar PMID:24033266
- Trdn (triadin): ISO from ClinVar PMID:10497235; ISO from ClinVar PMID:16199547
- Trpm4 (transient receptor potential cation channel, subfamily M, member 4): ISO from ClinVar PMID:28492532

Disease: catecholaminergic polymorphic ventricular tachycardia 1
A catecholaminergic polymorphic ventricular tachycardia that is characterized by autosomal dominant inheritance and has material basis in heterozygous mutation in the RYR2 gene on chromosome 1q43.
Identifier: DOID:0060675
Synonyms: arrhythmogenic right ventricular cardiomyopathy 2; arrhythmogenic right ventricular cardiomyopathy type 2; arrhythmogenic right ventricular dysplasia 2; ARVC2; ARVD2; catecholaminergic polymorphic ventricular tachycardia 1, with or without atrial dysfunction and/or dilated cardiomyopathy
Parent terms: is a arrhythmogenic right ventricular cardiomyopathy; is a catecholaminergic polymorphic ventricular tachycardia; is a dilated cardiomyopathy
